epithelial basement membrane dystrophy
Xenopus tropicalis, Alliance of Genome Resources disease annotations

An epithelial and subepithelial dystrophy that is characterized by sheet-like areas of basement membrane originating from the basal epithelial cells of the corneal epithelium and extending superficially into the epithelium.

Identifier: DOID:0060447
Synonyms: anterior basement membrane corneal dystrophy; Cogan corneal dystrophy; corneal dystrophy, Cogan type; Corneal Dystrophy, Map-Dot-Fingerprint Type; EBMD; map-dot-fingerprint dystrophy of cornea
Parent terms: is a autosomal dominant disease; is a Cogan syndrome; is a epithelial and subepithelial dystrophy
Evidence codes: IEA electronic annotation

Associated genes (1):
- tgfbi (transforming growth factor beta induced): implicated via orthology, IEA based on TGFBI (Hsa)
